Organism: Danio rerio
Source: Gene Ontology annotations
Aspect: biological process
Evidence codes: IEA electronic annotation; ISS sequence or structural similarity

Genes annotated directly (4):
- amotl2a (angiomotin like 2a): involved in, ISS
- vps35 (VPS35 retromer complex component): involved in, IEA
- jupa (junction plakoglobin a): involved in, ISS
- cdh2 (cadherin 2, type 1, N-cadherin (neuronal)): involved in, ISS

Further genes annotated to more specific terms (35):
aacs, abhd17ab, abhd17c, cdk9, cnsta, drc4, edem1, edem2, entr1, gcga, gcgb, gck, gpr137ba, ier3ip1, larp7, mcu, meak7, mepcea, mesd, msna, msnb, numa1, oaz1a, oaz1b, pofut3,
pofut4, rfx6, si:ch211-132f19.7, si:dkey-206f10.1, si:dkey-211g8.9, stac, stac3, tmem181, tmem35a, vrk1

GO term: positive regulation of protein localization
Any process that activates or increases the frequency, rate or extent of a protein localization.
Identifier: GO:1903829
Synonyms: positive regulation of cellular protein localisation; positive regulation of cellular protein localization; up regulation of cellular protein localisation; up regulation of cellular protein localization; up-regulation of cellular protein localisation; up-regulation of cellular protein localization
Parent terms: is a regulation of protein localization; is a positive regulation of biological process
Regulates: positively regulates intracellular protein localization
Child terms with annotated genes: positive regulation of protein transport (18); positive regulation of protein localization to chromatin (2); positive regulation of protein localization to lysosome (2); positive regulation of protein localization to nucleus (2); positive regulation of protein localization to spindle pole body (1); positive regulation of protein localization to cilium (2); positive regulation of protein localization to cell periphery (3); positive regulation of protein localization to membrane (4); positive regulation of protein localization to endosome (4); positive regulation of protein localization to cell surface (1)
